GO term: copper chaperone activity
Species: Sus scrofa
Database: Gene Ontology annotations
Description: Directly binding to and delivering copper ions to a target protein.
Identifier: GO:0016531
Synonyms: copper carrier activity
Parent terms: is a metallochaperone activity
Child terms with annotated genes: superoxide dismutase copper chaperone activity (1)
Aspect: molecular function
Evidence codes: IBA biological aspect of ancestor; IDA direct assay; IEA electronic annotation

Genes annotated directly (3):
- ATOX1 (antioxidant 1 copper chaperone): enables, IBA
- SCO2 (synthesis of cytochrome C oxidase 2): enables, IEA
- COX17 (cytochrome c oxidase copper chaperone COX17): enables, IDA PMID:17182746; IEA; IBA

Further genes annotated to more specific terms (1):
CCS
